Set: SRM
Species: Homo sapiens
Database: Harmonizome dataset Pathway Commons Protein-Protein Interactions
Description: spermidine synthase. The polyamines putrescine, spermine, and spermidine are ubiquitous polycationic mediators of cell growth and differentiation. Spermidine synthase is one of four enzymes in the polyamine-biosynthetic pathway and carries out the final step of spermidine biosynthesis. This enzyme catalyzes the conversion of putrescine to spermidine using decarboxylated S-adenosylmethionine as the cofactor. [provided by RefSeq, Jul 2008] (NCBI Entrez Gene Database, 6723)
Link: http://www.ncbi.nlm.nih.gov/gene/6723
Set type: interacting protein
Association: protein-protein associations from low-throughput or high-throughput protein-protein interaction data
Measurement: association by data aggregation

Genes (655):
AARS1, ABCE1, ACAT1, ACO2, ACP1, ACSM3, ACTC1, ACTN4, ACTR2, ACTR3, ADAMTSL4, ADSL, AFDN, AGFG1, AIMP2, AK2, AKR7A2, ALB, ALDH18A1, ALDH7A1, ALDH9A1, ALDOA, ALYREF, AMBRA1, ANKFY1,
ANKHD1, ANKRD17, ANP32B, ANXA1, ANXA2, AP2A1, AP2B1, AP2M1, AP2S1, APOE, APRT, ARAP1, ARCN1, ARF1, ARF5, ARL2, ARPC3, ARPC4, ASNS, ATAD3A, ATP5F1A, ATP5F1B, ATP5F1C, ATP5ME, ATP5PO,
ATXN2L, BLVRB, BOLA2, BUB3, BYSL, CACYBP, CAD, CAND1, CAPN1, CAPNS1, CAPRIN1, CAPZA1, CAPZB, CBL, CBR1, CBX3, CCAR1, CCT2, CCT3, CCT4, CCT5, CCT6A, CCT7, CCT8, CD2AP,
CDC37, CDK1, CFL1, CHCHD3, CHD4, CHMP2A, CHMP4B, CIRBP, CLIC1, CLTA, CLTC, CNBP, CNOT1, COASY, COPA, CORO1C, CPSF7, CSE1L, CSNK1A1, CSNK1A1L, CSNK2B, CTSB, CTSD, CTSH, CYCS,
DARS1, DAZAP1, DBN1, DCAF1, DCAF11, DCAF17, DCAF5, DCXR, DDA1, DDB1, DDB2, DDOST, DDX1, DDX17, DDX18, DDX21, DDX39B, DDX3X, DDX42, DDX5, DDX6, DECR1, DHX15, DHX16, DHX30,
DIAPH1, DIMT1, DMWD, DNAJC7, DNM2, DNMT1, DRG1, DYNC1H1, EBNA1BP2, ECHS1, EDC4, EEF1B2, EEF1D, EEF1E1, EEF2, EFTUD2, EIF2S1, EIF3A, EIF3B, EIF3C, EIF3D, EIF3E, EIF3I, EIF3K, EIF3L,
EIF4A1, EIF4A3, EIF4E, EIF4G1, EIF4G2, EIF4H, EIF6, ELAVL1, EMD, ENO1, EPN1, EPRS1, EPS15, EPS15L1, ERLIN1, ESD, ESYT1, ETF1, ETFA, F7, FARSB, FASN, FBL, FERMT3, FKBP4,
FLNA, FLNB, FLNC, FLOT1, FN1, FSCN1, FTSJ1, FUBP1, FUBP3, FUS, G3BP1, GALK1, GANAB, GAPDH, GART, GLRX3, GMPS, GNAI3, GNB1, GNB1L, GOLGA7, GP1BB, GRB2, GSTK1, GSTP1,
GTF2B, GTPBP4, H1-4, H1-5, H2BC11, H2BC13, H3-4, H4C6, HADHA, HBA2, HBB, HBE1, HBG1, HBG2, HBZ, HEATR1, HIP1, HIP1R, HK2, HMGA1, HMGB1, HMGB2, HNRNPA0, HNRNPA1, HNRNPA2B1,
HNRNPA3, HNRNPAB, HNRNPC, HNRNPD, HNRNPDL, HNRNPF, HNRNPH1, HNRNPH3, HNRNPK, HNRNPL, HNRNPM, HNRNPR, HNRNPU, HP1BP3, HSD17B10, HSP90AA1, HSP90AB1, HSPA1B, HSPA5, HSPA8, HSPA9, HSPB1, HSPD1, HSPE1, IARS1,
IDH3A, IGF2BP1, IGF2BP2, IGF2R, IGHG1, IKBKE, ILF2, ILF3, IMMT, INPPL1, IPO5, IPO7, IQGAP1, IST1, ITGA4, ITGA5, ITGB1, ITSN2, KHSRP, KIDINS220, KIF2C, KPNA2, KPNB1, KRT1, KRT10,
KRT16, KRT18, KRT19, KRT2, KRT6A, KRT8, KRT9, LAP3, LARP1, LARS1, LDHA, LDHB, LGALS1, LMNA, LMNB1, LONP1, LRPPRC, LRRC59, LSM3, LTA4H, LYPLA1, LYPLA2, MACF1, MACROD1, MACROH2A1,
MAP4, MAPRE1, MARS1, MATR3, MAX, MBNL1, MCM2, MCM3, MCM4, MCM5, MCM6, MCM7, MDH2, MDN1, MEMO1, MIF, MRPL19, MRPL43, MRPS23, MRTO4, MSI2, MSN, MTHFD1, MTREX, MYBBP1A,
MYH10, MYH9, MYL12B, MYL4, MYL6, MYO18A, NAA15, NAA38, NACA, NAMPT, NANS, NAPA, NAT10, NDUFA2, NDUFA5, NDUFS1, NDUFS2, NDUFS3, NONO, NPEPPS, NPM1, NQO1, NRBF2, NSUN2, NT5DC1,
NTPCR, NUCLEOLIN, NUDC, NUDT21, NUP155, NUP188, NUP205, NUP210, NUP214, NUP93, OAT, P4HA2, PA2G4, PABPC1, PABPC4, PAFAH1B3, PAICS, PARP1, PCBP1, PCBP2, PCM1, PCMT1, PDCD10, PDCD6, PDCD6IP,
PDHA1, PES1, PFDN2, PFKL, PFKP, PFN1, PGAM5, PGK1, PHB1, PHB2, PHF5A, PHLPP1, PI4KA, PICALM, PIK3R2, PIN1, PKM, PLEC, PMVK, PNP, PPA1, PPIA, PPID, PPIH, PPIL1,
PPP1CA, PPP1CB, PPP2CA, PPP2R1A, PPT1, PRDX1, PRDX2, PRDX3, PRDX6, PRKAA1, PRKDC, PRMT5, PRPF3, PRRC2C, PSMA1, PSMA3, PSMA4, PSMA5, PSMA6, PSMA7, PSMB1, PSMB2, PSMB6, PSMC5, PSMC6,
PSMD11, PSMD12, PSMD13, PSMD2, PSMD3, PSMD9, PSME3, PTBP1, PTGES3, PTPN11, PTPN23, PUM1, PYCR1, PYCR2, QARS, QKI, RAB10, RAB35, RAB5C, RAC1, RAC2, RACK1, RALY, RAN, RANBP1,
RAP1B, RAP2B, RARS1, RAVER1, RBM14, RBM3, RBM4, RBMX, RCC1, RCC2, RFC4, RPA1, RPL10, RPL10A, RPL11, RPL12, RPL13, RPL13A, RPL14, RPL15, RPL17, RPL18, RPL18A, RPL19, RPL21,
RPL22, RPL23, RPL23A, RPL24, RPL26, RPL27A, RPL28, RPL3, RPL30, RPL31, RPL35, RPL36, RPL38, RPL4, RPL5, RPL6, RPL7, RPL7A, RPL8, RPLP0, RPN1, RPS10, RPS11, RPS13, RPS14,
RPS15A, RPS16, RPS18, RPS19, RPS2, RPS20, RPS21, RPS23, RPS24, RPS25, RPS27, RPS28, RPS3, RPS3A, RPS4X, RPS5, RPS6, RPS7, RPS8, RPS9, RPSA, RSL1D1, RUVBL2, S100A7, S100A8,
SAR1B, SARS1, SARS2, SART3, SCAP, SCRIB, SDCBP, SDF2, SDHA, SDHB, SEC24C, SEC31A, SEC61B, SEPTIN11, SEPTIN7, SEPTIN9, SF1, SF3B3, SFPQ, SHMT2, SLC25A5, SLC2A1, SLIRP, SMARCA5, SMCHD1,
SNAP29, SND1, SNRNP200, SNRNP70, SNRPA1, SNRPD1, SNRPD2, SNRPD3, SNRPF, SNU13, SNX3, SOX12, SRI, SRP14, SRP9, SRSF1, SRSF6, SRSF9, SSRP1, STAT5B, STIP1, STMN1, STOM, STON2, STRAP,
SUCLG2, SUMO2, SYK, SYNCRIP, TAGLN2, TALDO1, TARDBP, TARS1, TBC1D15, TCERG1, TCP1, TERF1, TFAM, TFRC, THOC2, TIA1, TIAL1, TLN1, TMPO, TNPO1, TOMM34, TOP1, TOP2A, TPR, TRAP1,
TRAPPC3, TRIM28, TRMT2A, TSNAX, TTC9C, TTLL12, TUBB, TUBB4B, TUBB6, TUFM, TXN, TYMS, U2AF2, UBAP2L, UBC, UBE2M, UBE2N, UBE2NL, UBL5, UBR4, UCK2, UPF1, USP12, USP46, UTP18,
VAMP8, VAPA, VARS1, VASP, VCAM1, VCL, VCP, VDAC1, VDAC2, VIM, VPS35, VTA1, WARS1, WDR36, WDR48, WDTC1, XPO1, XPO5, XRCC5, XRCC6, YARS1, YBX1, YES1, YTHDF2, YWHAB,
YWHAE, YWHAG, YWHAH, YWHAZ, ZYX
